# DTNB

Organism: Homo sapiens
Source: DSigDB
Evidence: ChEMBL activity

Targets (1):
- TRPC5 (transient receptor potential cation channel subfamily C member 5)
